GOBP_PROTEIN_MODIFICATION_BY_SMALL_PROTEIN_CONJUGATION
Mus musculus, MSigDB 2026.2.Mm, GO biological process

protein modification by small protein conjugation

Exact source: GO:0032446

Members (844):
Rnf113a1, Btrc, Marchf2, Kdm1a, Dcst1, Klhl21, Fbxo22, Trim7, Klhl28, Pttg1ip, Rnf185, Trim37, Trim8, Wwp2, Pdzrn3, Bex3, Mapk8, Dcaf11, Ubqln1, Wwp1, Wbp1l, Cdc34, Wdr48, Trim33, Dcaf13,
Pcmtd1, Urm1, Hectd1, Dusp22, Rusc1, Asb17, Klhl12, Trim38, Ube3d, Cbx4, Bex1, Nhlrc1, Trpc4ap, Ccnb1ip1, Mdc1, Ark2c, Fgfr3, Med31, Mad2l2, Nlrp4f, Rpgr, Dcaf5, Ate1, Trim58, Zmiz1,
Socs6, Tnfaip1, Rnf2, Lrrk2, Brap, Fau, Ube2i, Ufsp1, Nt5c2, Herc6, Bcl2, Trim63, Gclc, Rnf216, Cand1, Trim17, Trim40, Usp10, Rnf39, Zzef1, Cnot4, Tab2, Ubb, Sumo3, Cdk5,
Hsp90ab1, Gps2, Cops9, Fbxo2, Axin1, Rnf220, Gabarap, Klhl7, Fbxo10, Vps11, Prmt3, Rnf170, Birc3, Smurf2, Cdc16, Mul1, Sphk1, Foxf2, Fam107a, Arrdc1, Trpm4, Rnf19b, Arrb1, Commd1, Dtx4,
Mib2, Klhl8, Rnf128, Ube2d1, Trim34a, Trim65, Znrf4, Pef1, Dtx2, Gm11690, Rnf139, Egr1, Fbxo7, Atg5, Hecw2, Mdm2, Socs7, Traip, Rnf182, Ube2a, Ube3b, Ube2e3, Hspbp1, Ube2f, Asb5,
Trim39, Tgfbr1, Stk33, Kbtbd13, Fbxl5, Tulp4, Rnf38, Siah2, Spop, Sumo1, Rnf19a, Dda1, Trim72, Med8, Parp10, Ube2u, Birc7, Ubr4, Cdc23, Socs2, Trim28, Klhdc10, Klhdc3, Ascc3, Spopl,
Ltn1, Ube2d2b, Ube2g2, Cul7, Cav1, Dcun1d2, Nlrp4e, Abl1, Wfs1, Rmnd5a, Cul4b, Asb14, Gnl3l, Anapc5, Dcaf8, Rab40c, Wsb1, Fbh1, Mapk9, Abcb11, Lrrc41, Ube2d2a, Ppia, Ube3c, Cbll1,
Sqstm1, Rnf152, Rnf212b, Tollip, Gan, Siah1a, Herpud1, Rela, Nsmce2, Amfr, Hspa1a, Vcp, Traf7, Asb2, Uba1, Uba5, Wdsub1, Ngf, Hif1a, Rnf126, Dtl, Kctd9, Ube2k, Rnf157, Cdkn2a,
Cep78, Ywhae, Ubr3, Sh3rf1, Irf2bpl, Nlrp4c, Pcnp, Cul2, Hdac6, Cul1, Cdk1, Ube2e2, Fem1b, Cuedc2, Ubox5, Fbxo9, Kbtbd2, Arrdc4, Bag2, Sde2, Aurkaip1, Ccnc, Spopfm3, Asb7, Rnf8,
Klhl36, Rps27a, Ccnf, Aktip, Uvssa, Hecw1, Zfp91, Trim30d, Marchf5, Ube2l3, Med10, Pex2, Rnf130, Rnf113a2, Pdcd6, Trim6, Zfp598, Anapc11, Egr2, Cdca3, Psmd10, Rnf114, Fbxl12, Tmem129, Cop1,
Vcpip1, Fbxo43, Paxip1, Fbxw7, Ube2j2, Rnf167, Tcf25, Cep63, Kctd10, Trib3, Rnf166, Trim56, Med12, Trim13, Ube2e1, Uba52, Trim24, Hltf, Svbp, Socs5, Dcaf17, Bmi1, Gsk3a, Vps28, Rnf169,
Sesn2, Fbxl15, Fbxl22, Trip12, Herc2, Rchy1, Inava, Rnf168, Rnf217, Ctu2, Triml1, Ube2dnl2, Fem1a, Crbn, Dysf, Bcl11a, Rnf7l, Rassf1, Arih2, Rnf138, Trim10, Wdtc1, Tarbp2, Mkrn2, Stambpl1,
Asb12, Unkl, Adgrb1, Trim47, Trim55, Pias2, Rpl11, Klhl25, Cish, Castor1, Bfar, Cd300ld3, Ube2c, Isg15, Nfe2l1, Rnf13, Asb8, Daxx, Tbc1d7, Rwdd3, Rnf133, Klhl2, Phf7, Fancl, Arrb2,
Hectd2, Cdc34b, Trim71, Trim52, Ring1, Pias4, Rnf144b, Phf23, Rag1, Marchf9, Sprtn, Ufc1, Rnf10, Rnf5, Nlrp4b, Obi1, Kcmf1, Ttc3, Ubl7, Ubc, Sash1, Cul9, Klhl15, Uhrf2, Tm9sf5,
Fbxo25, Ppara, Asb16, Sae1, Sirt1, Elob, Cdc20, Mtor, Uba6, Caml, Lrr1, Kbtbd7, Anapc16, Washc1, Hectd3, Wnk1, Uhrf1, Rbbp6, Nmi, Fbxw11, Ppil2, Pja2, Pinx1, Tspo, Arih1,
Rnf141, Med1, Megf8, Lnx1, Ube2o, Bex2, Hdac8, Marchf3, Msl2, Med17, Rab40b, Rps3, Rnf186, Cdc14b, Ndfip1, H2ax, Rnf26, Ercc6, Shprh, Vhl, Rnf187, Atg10, Mkrn3, Plk1, Stx1a,
Senp2, Tdpoz2, Fbxo5, Nae1, Tdpoz3, Pabpn1l, Anapc10, Fbxl3, Marchf11, Anapc4, Topors, Dnaja1, Rc3h1, Trim2, Med18, Marchf4, Chfr, D7Ertd443e, Cul3, Ranbp2, Spsb2, Ubr5, Dcaf7, Hmg20a, Atg7,
Rnf212, Map3k1, Sh3rf2, Mta1, Cand2, Mylip, Med11, Ubd, Ube2h, Park7, Ubxn2a, Usp25, Gcn1, Ercc8, Ube2z, Fem1al, Trim27, Pnkp, Rnft1, Mapk15, Rnf135, Gm20517, Trim12c, Arel1, Fbxo4,
Ogt, Tnks, Klhdc1, Ndp, Ptpn22, Cul5, Nsmce3, Laptm5, Rangap1, Ube2t, Klhl24, Ubac1, Kctd6, Marchf6, Cd2ap, Birc6, Cdk5rap3, Fbxw15, Neurl1a, Fyn, Ddb1, Ikbkb, Trim32, Rnf227, Zdhhc5,
Xiap, Rnf4, Rnf125, Trim31, Pias1, Dcun1d5, Traf3ip2, Klhl41, Abce1, Wwtr1, Tdpoz4, Chek2, Hdac3, Rps2, Znrf2, Trim23, Rnf44, Spry2, Ppp1r11, Det1, Ttc36, Neurl1b, Trim41, Nxn, Nod2,
Trim5, Rffl, Trim11, Dcaf12, Btbd35f1, Rnf40, Socs3, Tnfaip3, Dcun1d3, Ube2w, Trim25, Fbxo6, Klhl18, Klhl22, Rnf146, Dcaf10, Hamp2, Bag5, Pex5, Prkaa2, Zswim8, Senp1, Dnaja3, Cdk8, Ube4b,
Eipr1, Tax1bp1, Fbxo24, G2e3, Nlrc3, Epm2a, Ube2b, Mid2, Cbl, Septin4, Rnf180, Asb6, Skp2, Rnf149, Os9, Pex12, Gnl3, Sh3rf3, Znrf1, Angpt1, Ube2v2, Peli1, Fbxo11, Med24, Dcaf6,
Asb11, Kbtbd8, Cry1, Peli2, Klhl10, Mgrn1, Asb1, Wdr24, E4f1, Neurl3, Lrsam1, Ift80, Ube3a, Trim30a, Peli3, Npm1, Trim21, Rnf26rt, Hspa1b, Fanci, Hsp90aa1, Rack1, Klhl13, Hamp, Marchf7,
Pex10, Nedd4, Rnf181, Trim69, Rnf41, Mocs3, Fem1c, Kctd13, Nfe2l2, Mkrn1, Neurl2, Rnf7, Ubxn1, Rassf5, Fbxo28, Ipp, Rnf183, Prickle1, Fancm, Rnf14, Dcaf8l, Sumo2, Birc5, Gbp4, Ubr7,
Birc2, Rlim, Prkcg, Socs4, Eya1, Setd2, Uba3, Cul4a, Capn3, Syvn1, Rpl5, Med21, Fbxo46, Fbxo45, Uba7, Fbxl21, Nscme3l, Rbx1, Hace1, Anapc1, Ticam1, Tdpoz5, Trim30c, Cdc26, Senp6,
Rnf11, Fbxl2, Cdc27, Asb18, Vps18, Trim9, Rnf208, Cblb, Ddrgk1, Med30, Fzr1, Eloc, Anapc15, Arnt, Usp38, Anapc13, Znrf3, Trim26, Asb10, Trim35, Frey1, Trim59, Dnah12, Dcun1d4, Nagk,
Med7, Gsk3b, Zswim2, Marchf1, Appbp2, Herc4, Ddb2, Dcaf1, Mad2l1, Sirt7, Skp1, Ube2q1, Atg3, Fbxo33, Zfp451, Zmiz2, Dtx1, Asb9, Marchf8, Prkn, Dtx3l, Ankrd9, Sharpin, Uba2, Rhobtb2,
Ube2q2, Rnf225, Ube2n, Spopfm2, Ifih1, Nhlrc3, Ambra1, Traf6, Stub1, Klhl40, Fscb, Klhdc2, Aimp2, Rasd2, Trim3, Magel2, Prkaa1, Hspa5, Rnf111, Atm, Med6, U2af2, Nqo1, Dtx3, Smurf1,
Usp9y, Epas1, Rfwd3, Otud4, Keap1, Fbxw5, Usp44, Ube2s, Nosip, Trim68, Irf2bp1, Ubr2, Trim60, Btbd1, Nfx1, Trim62, Nub1, Ube2g1, Rnf103, Wsb2, Rnf121, Prkce, Ube4a, Uba1y, Traf2,
Brca1, Minar1, Dzip3, Fbxo31, Klhl9, Bard1, Ubr1, Rnf34, Asb13, Hdac4, Rnf25, Dcaf15, Ctu1, Mib1, Ctnnb1, Tspyl5, Jade2, Ankib1, Siah1b, Trim44, Ivns1abp, Derl1, Ddx3x, Akt1, Trim34b,
Rnf20, Med27, Klhl42, Nlrp4a, Ufm1, Fbxo38, Rnf31, Bex4, Dnajb2, Rnf223, Dcun1d1, Rnf144a, Ube2l6, Ube2v1, Rnf43, Klhl17, Enc1, Mycbp2, Pink1, Ywhag, Socs1, Asb15, Fancf, Foxo4, Spsb1,
Fbxo32, Tsg101, Trim36, Plaa, Ube2r2, Gtpbp4, Mastl, Ube2ql1, Per2, Huwe1, Wdr77, Tdpoz8, Anapc2, Rbck1, Ube2m, Kctd21, Neurod2, Rnf213, Asb4, Ube2d3, Klhl3, Ufl1, Rad18, N4bp1, Fbxl7,
Kctd11, Med23, Kbtbd6, Cblc, Lonrf2, Rnf123, Fbxw8, Spsb4, Ube2j1, Hmg20b, Rnf112, Asb3, Rnf115, Zc4h2, Lztr1, Fbxl17, Usp4, Cbfb, Mtbp, Nedd4l, Chp1, Itch, Ndfip2, Rc3h2, Rnf6,
Ahrr, Fbxo30, Prpf19, Ube2dnl1, Tdpoz1, Pias3, Trim45, Nedd8, Rnf122, Tnks2, Spsb3, Anapc7, Klhl20, Arrdc3, Ripk2, Fbxo3, Amer1, Armc5, Bcl10
